Organism: Homo sapiens
Source: Harmonizome dataset DGIdb Drug Targets 2026
Set type: drug
Association: protein-drug associations by data aggregation and curation
Measurement: association by data aggregation

Genes (10):
- SCN7A (sodium voltage-gated channel alpha subunit 7)
- SCN11A (sodium voltage-gated channel alpha subunit 11)
- SCN3A (sodium voltage-gated channel alpha subunit 3)
- SCN4A (sodium voltage-gated channel alpha subunit 4)
- SCN2A (sodium voltage-gated channel alpha subunit 2)
- SCN8A (sodium voltage-gated channel alpha subunit 8)
- SCN1A (sodium voltage-gated channel alpha subunit 1)
- SCN10A (sodium voltage-gated channel alpha subunit 10)
- SCN9A (sodium voltage-gated channel alpha subunit 9)
- SCN5A (sodium voltage-gated channel alpha subunit 5)

Gene list: DICHLOROBENZYL ALCOHOL
Link: https://dgidb.org/results?searchType=drug&searchTerms=DICHLOROBENZYL ALCOHOL
